Organism: Mus musculus
Source: miEAA, miRPathDB GO Biological process mature

microRNAs (3):
- mmu-miR-125b-2-3p
- mmu-miR-135a-5p
- mmu-miR-135b-5p

microRNA set: negative regulation of cell death
